Gene set: GOBP_INNER_EAR_AUDITORY_RECEPTOR_CELL_DIFFERENTIATION
Species: Homo sapiens
Database: MSigDB 2026.2.Hs, GO biological process
Description: inner ear auditory receptor cell differentiation
Exact source: GO:0042491

Members (17):
- ANKRD24 (ankyrin repeat domain 24)
- MYO6 (myosin VI)
- JAG2 (jagged canonical Notch ligand 2)
- TPRN (taperin)
- PLS1 (plastin 1)
- REST (RE1 silencing transcription factor)
- WHRN (whirlin)
- SOD1 (superoxide dismutase 1)
- KCNQ1 (potassium voltage-gated channel subfamily Q member 1)
- STRC (stereocilin)
- ESRP1 (epithelial splicing regulatory protein 1)
- USH1C (USH1 protein network component harmonin)
- MYO3B (myosin IIIB)
- PDZD7 (PDZ domain containing 7)
- CLRN2 (clarin 2)
- PAFAH1B1 (platelet activating factor acetylhydrolase 1b regulatory subunit 1)
- SLC4A7 (solute carrier family 4 member 7)
